PD186953
Homo sapiens, Probes & Drugs

Targets (12):
- HDAC7 (histone deacetylase 7): biochemical pActivity 5.8
- HDAC6 (histone deacetylase 6): biochemical pActivity 5.81
- HDAC4 (histone deacetylase 4): biochemical pActivity 5.8
- HDAC5 (histone deacetylase 5): biochemical pActivity 5.8
- HDAC1 (histone deacetylase 1): biochemical pActivity 5.8
- HDAC10 (histone deacetylase 10): biochemical pActivity 5.81
- HDAC9 (histone deacetylase 9): biochemical pActivity 5.81
- HDA106: biochemical pActivity 6.75
- HDAC3 (histone deacetylase 3): biochemical pActivity 5.8
- HDAC8 (histone deacetylase 8): biochemical pActivity 5.81
- HDAC2 (histone deacetylase 2): biochemical pActivity 5.8
- HDAC11 (histone deacetylase 11): biochemical pActivity 5.81
